Zinc influx into cells by the SLC39 gene family
Rattus norvegicus, Reactome, Enrichment Map gene sets

Identifier: R-RNO-442380.1
Note: members projected from human orthologs

Genes (7):
Slc39a4, Slc39a1, Slc39a2, Slc39a3, Slc39a8, Slc39a14, Slc39a6
